# incipient cellular bud site

Organism: Candida albicans SC5314
Source: Gene Ontology annotations
Aspect: cellular component
Evidence codes: IBA biological aspect of ancestor; IDA direct assay

The portion of the budding yeast plasma membrane where a daughter cell will emerge. The yeast marks this spot with bud-site selection proteins before bud emergence occurs. Actin is polarized to this spot just prior to and during bud emergence.

Genes annotated directly (11):
- BNI1 (formin): located in, IDA PMID:15914538
- BUD2 (Bud2p): located in, IDA PMID:16002653
- CDC10 (septin): located in, IDA PMID:12181342; IDA PMID:15248158
- CDC12 (septin): located in, IDA PMID:12181342; IDA PMID:22366454
- CDC3 (septin): located in, IDA PMID:12181342
- GIN4 (protein kinase): located in, IDA PMID:22366454
- RSR1 (Ras family GTPase): located in, IDA PMID:16002653
- SEC15 (Rab GTPase-binding exocyst subunit): located in, IDA PMID:17504812
- SEC3 (GTP-Rho binding exocyst subunit): located in, IDA PMID:17504812
- SEC4 (Rab family GTPase): located in, IDA PMID:17504812
- SPA2 (Spa2p): located in, IDA PMID:12940995 | is active in, IBA

Identifier: GO:0000131
Parent terms: is a site of polarized growth
